# nonketotic hyperglycinemia pathway

Organism: Rattus norvegicus
Source: Rat Genome Database Pathway Ontology annotations
Evidence codes: ISO sequence orthology

An autosomal recessive disorder resulting from alterations in the glycine metabolic pathway.

Genes annotated directly: ISO from SMPDB (26):
- Sds (serine dehydratase)
- Gnmt (glycine N-methyltransferase)
- Dmgdh (dimethylglycine dehydrogenase)
- Srr (serine racemase)
- Bhmt (betaine-homocysteine S-methyltransferase)
- Amt (aminomethyltransferase)
- Aldh2 (aldehyde dehydrogenase 2 family member)
- Gldc (glycine decarboxylase)
- Shmt2 (serine hydroxymethyltransferase 2)
- Dld (dihydrolipoamide dehydrogenase)
- Sars1 (seryl-tRNA synthetase 1)
- Cth (cystathionine gamma-lyase)
- Cbs (cystathionine beta synthase)
- Gamt (guanidinoacetate N-methyltransferase)
- Shmt1 (serine hydroxymethyltransferase 1)
- Alas1 (5'-aminolevulinate synthase 1)
- Maoa (monoamine oxidase A)
- Agxt (alanine--glyoxylate aminotransferase)
- Gcat (glycine C-acetyltransferase)
- Glyctk (glycerate kinase)
- Phgdh (phosphoglycerate dehydrogenase)
- Psph (phosphoserine phosphatase)
- Gars1 (glycyl-tRNA synthetase 1)
- Gatm (glycine amidinotransferase)
- Sardh (sarcosine dehydrogenase)
- Psat1 (phosphoserine aminotransferase 1)

Identifier: PW:0001808
Synonyms: nonketotic hyperglycinemia disease pathway; non-ketotic hyperglycinemia pathway; nonketotic hyperglycinemia pathway
Parent terms: is a inborn error of amino acid metabolism pathway; is a inborn error of brain metabolic pathway
